Organism: Homo sapiens
Source: Enrichr library Rare Diseases AutoRIF Gene Lists
Set type: genes associated with a disease
Resource: https://amp.pharm.mssm.edu/geneshot/

Genes (109):
- ABO (ABO, alpha 1-3-N-acetylgalactosaminyltransferase and alpha 1-3-galactosyltransferase)
- ARHGEF1 (Rho guanine nucleotide exchange factor 1)
- ASXL1 (ASXL transcriptional regulator 1)
- BAD (BCL2 associated agonist of cell death)
- BAX (BCL2 associated X, apoptosis regulator)
- BCR (BCR activator of RhoGEF and GTPase)
- C3 (complement C3)
- CASP3 (caspase 3)
- CBFB (core-binding factor subunit beta)
- CBL (Cbl proto-oncogene)
- CD14 (CD14 molecule)
- CD163 (CD163 molecule)
- CD19 (CD19 molecule)
- CD1A (CD1a molecule)
- CD2 (CD2 molecule)
- CD22 (CD22 molecule)
- CD33 (CD33 molecule)
- CD34 (CD34 molecule)
- CD36 (CD36 molecule (CD36 blood group))
- CD38 (CD38 molecule)
- CD4 (CD4 molecule)
- CD44 (CD44 molecule (IN blood group))
- CD5 (CD5 molecule)
- CD68 (CD68 molecule)
- CD7 (CD7 molecule)
- CD79A (CD79a molecule)
- CD80 (CD80 molecule)
- CD86 (CD86 molecule)
- CD9 (CD9 molecule)
- CDKN1A (cyclin dependent kinase inhibitor 1A)
- CDKN2A (cyclin dependent kinase inhibitor 2A)
- CDKN2B (cyclin dependent kinase inhibitor 2B)
- CEBPA (CCAAT enhancer binding protein alpha)
- CR1 (complement C3b/C4b receptor 1 (Knops blood group))
- CREBBP (CREB binding lysine acetyltransferase)
- CRP (C-reactive protein)
- CSF3R (colony stimulating factor 3 receptor)
- DNMT3A (DNA methyltransferase 3 alpha)
- EFS (embryonal Fyn-associated substrate)
- ELL (elongation factor for RNA polymerase II)
- EPO (erythropoietin)
- ERG (ETS transcription factor ERG)
- ETV6 (ETS variant transcription factor 6)
- EZH2 (enhancer of zeste 2 polycomb repressive complex 2 subunit)
- FAS (Fas cell surface death receptor)
- FES (FES proto-oncogene, tyrosine kinase)
- FGFR1 (fibroblast growth factor receptor 1)
- FLT3 (fms related receptor tyrosine kinase 3)
- FOS (Fos proto-oncogene, AP-1 transcription factor subunit)
- GAN (gigaxonin)
- GATA1 (GATA binding protein 1)
- GATA2 (GATA binding protein 2)
- GPI (glucose-6-phosphate isomerase)
- HGF (hepatocyte growth factor)
- HLA-A (major histocompatibility complex, class I, A)
- HLA-B (major histocompatibility complex, class I, B)
- HOXA9 (homeobox A9)
- HP (haptoglobin)
- ICAM1 (intercellular adhesion molecule 1)
- IDH1 (isocitrate dehydrogenase (NADP(+)) 1)
- IL10 (interleukin 10)
- IL3 (interleukin 3)
- IL3RA (interleukin 3 receptor subunit alpha)
- INS (insulin)
- JAK2 (Janus kinase 2)
- KAT6A (lysine acetyltransferase 6A)
- KIT (KIT proto-oncogene, receptor tyrosine kinase)
- KRAS (KRas proto-oncogene, GTPase)
- LIF (LIF interleukin 6 family cytokine)
- MAG (myelin associated glycoprotein)
- MECOM (MDS1 and EVI1 complex locus)
- MNDA (myeloid cell nuclear differentiation antigen)
- MPL (MPL proto-oncogene, thrombopoietin receptor)
- MPO (myeloperoxidase)
- MYB (MYB proto-oncogene, transcription factor)
- MYC (MYC proto-oncogene, bHLH transcription factor)
- MYH11 (myosin heavy chain 11)
- NF1 (neurofibromin 1)
- NPM1 (nucleophosmin 1)
- NRAS (NRAS proto-oncogene, GTPase)
- NUP98 (nucleoporin 98 and 96 precursor)
- PDGFRA (platelet derived growth factor receptor alpha)
- PDGFRB (platelet derived growth factor receptor beta)
- PLAUR (plasminogen activator, urokinase receptor)
- PML (PML nuclear body scaffold)
- PRL (prolactin)
- PTPN11 (protein tyrosine phosphatase non-receptor type 11)
- RAN (RAN, member RAS oncogene family)
- RARA (retinoic acid receptor alpha)
- RARS1 (arginyl-tRNA synthetase 1)
- REN (renin)
- RHO (rhodopsin)
- RUNX1 (RUNX family transcription factor 1)
- RUNX1T1 (RUNX1 partner transcriptional co-repressor 1)
- SCT (secretin)
- SETBP1 (SET binding protein 1)
- SF3B1 (splicing factor 3b subunit 1)
- SP1 (Sp1 transcription factor)
- SRC (SRC proto-oncogene, non-receptor tyrosine kinase)
- SRSF2 (serine and arginine rich splicing factor 2)
- TET2 (tet methylcytosine dioxygenase 2)
- TF (transferrin)
- TFAP2A (transcription factor AP-2 alpha)
- TFAP2C (transcription factor AP-2 gamma)
- TNF (tumor necrosis factor)
- TP53 (tumor protein p53)
- TPO (thyroid peroxidase)
- VIM (vimentin)
- WT1 (WT1 transcription factor)

Gene list: Acute myelomonocytic leukemia
